GO term: diacylglycerol lipase activity
Species: Danio rerio
Database: Gene Ontology annotations
Description: Catalysis of the reaction: a diacylglycerol + H2O = a fatty acid + a monoacylglycerol + H+.
Identifier: GO:0120516
Parent terms: is a lipase activity
Aspect: molecular function
Evidence codes: IEA electronic annotation; ISS sequence or structural similarity

Genes annotated directly (3):
- abhd2a (abhydrolase domain containing 2, acylglycerol lipase a): enables, ISS
- abhd11 (abhydrolase domain containing 11): enables, IEA
- abhd2b (abhydrolase domain containing 2, acylglycerol lipase b): enables, ISS
